Semaphorins (SEMA)
Drosophila melanogaster, FlyBase gene groups

Identifier: FBgg0000704
Parent terms: subgroup of Receptor ligands (RLIG)

Members (5):
Sema1b Sema5c Sema1a Sema2b Sema2a
